Organism: Drosophila melanogaster
Source: Alliance of Genome Resources disease annotations
Evidence codes: IEA electronic annotation

Associated genes (1):
- CG3165 (uncharacterized protein): implicated via orthology, IEA based on Trex1 (Mmu)

Further genes annotated to more specific terms (1):
fal

Disease: cutaneous lupus erythematosus
A lupus erythematosus that causes skin lesions on parts of the body that are exposed to sunlight.
Identifier: DOID:0050169
Synonyms: subacute cutaneous lupus erythematosus
Parent terms: is a skin disease; is a connective tissue disease; is a lupus erythematosus
Child terms with annotated genes: Chilblain lupus (2)
